Organism: Homo sapiens
Source: Harmonizome dataset GO Biological Process Annotations 2025
Set type: biological process
Association: gene-biological process associations from curated gene annotations
Measurement: association by literature curation

Genes (13):
LIPC, CETP, PLA2G7, PLA2G3, PLA2G2A, AGTR1, APOB, MPO, PLA2G5, ABCG1, PLA2G10, AGXT, APOA2

Set: low-density lipoprotein particle remodeling
The acquisition, loss or modification of a protein or lipid within a low-density lipoprotein particle, including the hydrolysis of triglyceride by hepatic lipase, with the subsequent loss of free fatty acid, and the transfer of cholesterol esters from LDL to a triglyceride-rich lipoprotein particle by cholesteryl ester transfer protein (CETP), with the simultaneous transfer of triglyceride to LDL. (Gene Ontology, GO_0034374)
Link: http://amigo.geneontology.org/amigo/term/GO:0034374
